Organism: Homo sapiens
Source: miEAA, GO Annotations indirect mature

microRNAs (98):
hsa-let-7a-5p hsa-let-7b-5p hsa-let-7c-5p hsa-let-7d-5p hsa-let-7e-5p hsa-let-7f-5p hsa-let-7g-5p hsa-let-7i-5p hsa-miR-10a-5p hsa-miR-122-5p hsa-miR-122b-5p hsa-miR-124-3p hsa-miR-142-3p hsa-miR-143-5p hsa-miR-16-5p hsa-miR-197-3p hsa-miR-202-3p hsa-miR-219b-3p hsa-miR-2276-5p hsa-miR-24-3p hsa-miR-26b-5p hsa-miR-3135b hsa-miR-3143 hsa-miR-3151-5p hsa-miR-324-5p
hsa-miR-335-5p hsa-miR-342-3p hsa-miR-3613-3p hsa-miR-3652 hsa-miR-3686 hsa-miR-3714 hsa-miR-3927-3p hsa-miR-3929 hsa-miR-4265 hsa-miR-4280 hsa-miR-4287 hsa-miR-4296 hsa-miR-4322 hsa-miR-4430 hsa-miR-4447 hsa-miR-4458 hsa-miR-4469 hsa-miR-4472 hsa-miR-4478 hsa-miR-4484 hsa-miR-4500 hsa-miR-4519 hsa-miR-4650-3p hsa-miR-4668-5p hsa-miR-4685-3p
hsa-miR-4695-3p hsa-miR-4711-3p hsa-miR-484 hsa-miR-485-5p hsa-miR-491-5p hsa-miR-5010-3p hsa-miR-504-3p hsa-miR-5197-3p hsa-miR-543 hsa-miR-548ac hsa-miR-548ae-3p hsa-miR-548ah-3p hsa-miR-548aj-3p hsa-miR-548am-3p hsa-miR-548an hsa-miR-548aq-3p hsa-miR-548bb-3p hsa-miR-548d-3p hsa-miR-548h-3p hsa-miR-548j-3p hsa-miR-548x-3p hsa-miR-548z hsa-miR-564 hsa-miR-5693 hsa-miR-5698
hsa-miR-592 hsa-miR-642a-5p hsa-miR-6499-3p hsa-miR-665 hsa-miR-6742-5p hsa-miR-6759-5p hsa-miR-6768-3p hsa-miR-6787-3p hsa-miR-6796-5p hsa-miR-6821-5p hsa-miR-6831-5p hsa-miR-6867-3p hsa-miR-6884-5p hsa-miR-6892-3p hsa-miR-7113-3p hsa-miR-7160-5p hsa-miR-7162-3p hsa-miR-7975 hsa-miR-8485 hsa-miR-891a-3p hsa-miR-939-5p hsa-miR-95-5p hsa-miR-98-5p

microRNA set: AMP metabolic process (GO:0046033)
